Ehbp1
Mus musculus, miEAA, miRTarBase mature

microRNAs (4):
- mmu-miR-201-5p
- mmu-miR-466l-3p
- mmu-miR-468-3p
- mmu-miR-30e-5p
